Organism: Homo sapiens
Source: Alliance of Genome Resources disease annotations
Evidence codes: IEA electronic annotation

Associated genes (1):
- TP53 (tumor protein p53): marker via orthology, IEA based on Tp53 (Rno)

Further genes annotated to more specific terms (6):
- BDNF (brain derived neurotrophic factor)
- CDK5 (cyclin dependent kinase 5)
- CDK5R1 (cyclin dependent kinase 5 regulatory subunit 1)
- GABRG1 (gamma-aminobutyric acid type A receptor subunit gamma1)
- MIR125A (microRNA 125a)
- NTRK2 (neurotrophic receptor tyrosine kinase 2)

Disease: trigeminal nerve disease
Diseases of the trigeminal nerve or its nuclei, which are located in the pons and medulla. The nerve is composed of three divisions: ophthalmic, maxillary, and mandibular, which provide sensory innervation to structures of the face, sinuses, and portions of the cranial vault. The mandibular nerve also innervates muscles of mastication. Clinical features include loss of facial and intra-oral sensation and weakness of jaw closure. Common conditions affecting the nerve include brain stem ischemia, INFRATENTORIAL NEOPLASMS, and TRIGEMINAL NEURALGIA.
Identifier: DOID:561
Synonyms: cranial nerve V diseases; Fifth Cranial Nerve Diseases; Idiopathic Trigeminal Neuropathy; Raeder Paratrigeminal Syndrome; trigeminal nerve diseases; Trigeminal Nerve Disorder
Parent terms: is a facial neuralgia; is a cranial nerve disease
Child terms with annotated genes: trigeminal neuralgia (6)
